Transcription factor, Skn-1-like, DNA-binding domain
Homo sapiens, Harmonizome dataset InterPro Predicted Protein Domain Annotations

Link: https://www.ebi.ac.uk/interpro/entry/IPR008917
Set type: protein domain
Association: protein-protein domain associations by sequence similarity to domain signatures
Measurement: association by computational motif search

Genes (16):
MAFG, BACH1, NFE2L2, MAF, MAFA, NFE2L1, JUND, MAFB, MAFK, NRL, NFE2, JUNB, NFE2L3, JUN, MAFF, BACH2
